# BMP receptor complex (GO:0070724)

Organism: Homo sapiens
Source: miEAA, GO Annotations indirect mature

microRNAs (109):
- hsa-let-7b-5p
- hsa-miR-106a-5p
- hsa-miR-106b-3p
- hsa-miR-106b-5p
- hsa-miR-1207-3p
- hsa-miR-1224-5p
- hsa-miR-1237-5p
- hsa-miR-1277-5p
- hsa-miR-128-1-5p
- hsa-miR-128-2-5p
- hsa-miR-130a-3p
- hsa-miR-130b-3p
- hsa-miR-148a-3p
- hsa-miR-148b-3p
- hsa-miR-17-5p
- hsa-miR-186-5p
- hsa-miR-190a-3p
- hsa-miR-197-3p
- hsa-miR-1972
- hsa-miR-19b-3p
- hsa-miR-20a-5p
- hsa-miR-20b-5p
- hsa-miR-26a-5p
- hsa-miR-26b-5p
- hsa-miR-296-5p
- hsa-miR-301a-3p
- hsa-miR-301b-3p
- hsa-miR-3127-3p
- hsa-miR-3133
- hsa-miR-3153
- hsa-miR-335-5p
- hsa-miR-338-3p
- hsa-miR-342-5p
- hsa-miR-3609
- hsa-miR-365a-3p
- hsa-miR-3666
- hsa-miR-384
- hsa-miR-3924
- hsa-miR-4263
- hsa-miR-4295
- hsa-miR-4310
- hsa-miR-4463
- hsa-miR-4488
- hsa-miR-4505
- hsa-miR-450a-1-3p
- hsa-miR-4514
- hsa-miR-454-3p
- hsa-miR-4638-3p
- hsa-miR-4650-5p
- hsa-miR-4651
- hsa-miR-4664-5p
- hsa-miR-4671-3p
- hsa-miR-4684-5p
- hsa-miR-4690-5p
- hsa-miR-4692
- hsa-miR-4697-5p
- hsa-miR-4731-5p
- hsa-miR-4742-3p
- hsa-miR-4751
- hsa-miR-4753-5p
- hsa-miR-4768-5p
- hsa-miR-4799-5p
- hsa-miR-5004-5p
- hsa-miR-5011-5p
- hsa-miR-505-3p
- hsa-miR-5088-3p
- hsa-miR-515-5p
- hsa-miR-5197-3p
- hsa-miR-519d-3p
- hsa-miR-519d-5p
- hsa-miR-519e-5p
- hsa-miR-526b-3p
- hsa-miR-548ah-5p
- hsa-miR-5571-3p
- hsa-miR-5695
- hsa-miR-576-5p
- hsa-miR-5787
- hsa-miR-608
- hsa-miR-6080
- hsa-miR-637
- hsa-miR-6724-5p
- hsa-miR-6733-5p
- hsa-miR-6737-5p
- hsa-miR-6739-5p
- hsa-miR-6747-5p
- hsa-miR-6756-3p
- hsa-miR-6756-5p
- hsa-miR-6766-5p
- hsa-miR-6773-5p
- hsa-miR-6808-5p
- hsa-miR-6812-5p
- hsa-miR-6817-3p
- hsa-miR-6819-5p
- hsa-miR-6833-3p
- hsa-miR-6846-5p
- hsa-miR-6848-5p
- hsa-miR-6873-3p
- hsa-miR-6877-5p
- hsa-miR-6893-5p
- hsa-miR-7110-3p
- hsa-miR-7155-5p
- hsa-miR-7157-5p
- hsa-miR-7160-5p
- hsa-miR-7975
- hsa-miR-7977
- hsa-miR-93-5p
- hsa-miR-940
- hsa-miR-942-5p
- hsa-miR-95-5p
